# ADP-D-ribose binding

Organism: Gallus gallus
Source: Gene Ontology annotations
Aspect: molecular function
Evidence codes: IEA electronic annotation; ISS sequence or structural similarity

Binding to ADP-D-ribose, an ADP-aldose having ribose as the aldose fragment.

Genes annotated directly (2):
- H2AFYMACROH2A1 (macroH2A.1 histone): enables, ISS
- PARP9 (poly(ADP-ribose) polymerase family member 9): enables, IEA

Further genes annotated to more specific terms (1):
TRPM2

Identifier: GO:0072570
Parent terms: is a anion binding; is a carbohydrate derivative binding; is a nucleoside phosphate binding; is a heterocyclic compound binding
Child terms with annotated genes: mono-ADP-D-ribose binding (1)
